increased cholesterol level
Mus musculus, Mouse Genome Informatics, Mammalian Phenotype annotations of single-gene genotypes

greater than normal amount in the body of the principal sterol of vertebrates and the precursor of many steroids, including bile acids and steroid hormones; it is a component of the plasma membrane lipid bilayer and of plasma lipoproteins and can be found in all animal tissues

Identifier: MP:0003982
Parent terms: is a abnormal cholesterol level; is a increased sterol level
Child terms with annotated genes: increased circulating cholesterol level (491); increased liver cholesterol level (36); increased brain cholesterol level (3); increased feces cholesterol level (3); increased lung cholesterol level (6)
Further genes annotated only to more specific terms: 498

Genes whose perturbation gives this phenotype (34):
- Aqp12 (aquaporin 12): Aqp12<tm1Rai>/Aqp12<tm1Rai> PMID:19726746
- Csf2ra (colony stimulating factor 2 receptor, alpha, low-affinity (granulocyte-macrophage)): Csf2ra<em1Szut>/Csf2ra<em1Szut> PMID:35043685
- Abca12 (ATP-binding cassette, sub-family A member 12): Abca12<el12>/Abca12<el12> PMID:18802465
- Lpin1 (lipin 1): Lpin1<fld>/Lpin1<fld> PMID:2050689
- Lpl (lipoprotein lipase): Lpl<tm1Bres>/Lpl<+> PMID:18344982
- Lrp6 (low density lipoprotein receptor-related protein 6): Lrp6<tm1Arma>/Lrp6<+> PMID:24506864; Lrp6<tm1Arma>/Lrp6<tm1Arma> PMID:24506864
- Tyk2 (tyrosine kinase 2): Tyk2<tm1Shmd>/Tyk2<tm1Shmd> PMID:23217260
- Ces2a (carboxylesterase 2A): Ces2a<tm1(KOMP)Vlcg>/Ces2a<tm1(KOMP)Vlcg> PMID:37059417
- Lrp5 (low density lipoprotein receptor-related protein 5): Lrp5<tm1Jsak>/Lrp5<tm1Jsak> PMID:12509515; Lrp5<tm1Jsak>/Lrp5<+> PMID:12509515
- Lep (leptin): Lep<ob>/Lep<ob> PMID:20634301; Lep<ob>/Lep<ob> PMID:22118645
- Neu4 (sialidase 4): Neu4<tm1Avps>/Neu4<tm1Avps> PMID:18270209
- Pla2g6 (phospholipase A2, group VI): Pla2g6<tm1Zyao>/Pla2g6<tm1Zyao> PMID:25337551
- Pctp (phosphatidylcholine transfer protein): Pctp<tm1Bor>/Pctp<tm1Bor> PMID:15576839
- Ldlr (low density lipoprotein receptor): Ldlr<tm1Her>/Ldlr<tm1Her> PMID:12937162
- Pnpla1 (patatin-like phospholipase domain containing 1): Pnpla1<tm1Murm>/Pnpla1<tm1Murm> PMID:28248300
- Scarb1 (scavenger receptor class B, member 1): Scarb1<tm1Kri>/Scarb1<tm1Kri> PMID:25368174
- Galr3 (galanin receptor 3): Galr3<tm1Lex>/Galr3<tm1Lex>
- Lama2 (laminin, alpha 2): Lama2<dy>/Lama2<dy> PMID:2989438
- Mexis (macrophage expressed LXRa(NR1H3)-dependent amplifier of Abca1 transcription lncRNA): Mexis<tm1.1Pton>/Mexis<tm1.1Pton> PMID:29431742
- Lepr (leptin receptor): Lepr<db>/Lepr<db> PMID:22118645
- Apobec1 (apolipoprotein B mRNA editing enzyme, catalytic polypeptide 1): Apobec1<tm1Ishi>/Apobec1<tm1Ishi> PMID:9240444
- Terf2ip (telomeric repeat binding factor 2, interacting protein): Terf2ip<tm1.2Tdl>/Terf2ip<tm1.2Tdl> PMID:23791522
- Gk5 (glycerol kinase 5): Gk5<m1Btlr>/Gk5<m1Btlr> PMID:28607088
- Cyp27a1 (cytochrome P450, family 27, subfamily a, polypeptide 1): Cyp27a1<tm1Elt>/Cyp27a1<tm1Elt> PMID:11001949
- Apoc1 (apolipoprotein C-I): Apoc1<tm1Lmh>/Apoc1<tm1Lmh> PMID:17053273
- Hnf1a (HNF1 homeobox A): Hnf1a<tm1.1Ylee>/Hnf1a<tm1.1Ylee> PMID:9566924
- Abcb11 (ATP-binding cassette, sub-family B member 11): Abcb11<tm1Wng>/Abcb11<tm1Wng> PMID:11172067
- Ilkap (integrin-linked kinase-associated serine/threonine phosphatase 2C): Ilkap<Gt(OST55141)Lex>/Ilkap<Gt(OST55141)Lex>
- Ddit3 (DNA-damage inducible transcript 3): Ddit3<tm2.1Dron>/Ddit3<tm2.1Dron> PMID:24662293
- Mrps12 (mitochondrial ribosomal protein S12): Mrps12<em1.2Afi>/Mrps12<em1.2Afi> PMID:31721250
- Npc1 (NPC intracellular cholesterol transporter 1): Npc1<m1N>/Npc1<m1N> PMID:11138930; Npc1<m1N>/Npc1<tm1.2Apl> PMID:20007718; Npc1<tm1Mbjg>/Npc1<tm1Mbjg> PMID:21896731
- Prlhr (prolactin releasing hormone receptor): Prlhr<tm1Dgen>/Prlhr<tm1Dgen> PMID:17904108
- Lcat (lecithin cholesterol acyltransferase): Lcat<tm1Hgc>/Lcat<tm1Hgc> PMID:9188474
- Flg (filaggrin): Flg<tm1Amag>/Flg<tm1Amag> PMID:22409988
